Organism: Homo sapiens
Source: Enrichr library ARCHS4 TFs Coexp
Set type: genes whose expression correlates most with the named gene across public RNA-seq samples
Resource: http://amp.pharm.mssm.edu/archs4

Genes (299):
AADAC ABCG8 ABHD3 AC008268.2 AC008522.1 AC104057.1 AC104131.1 AC136612.1 AC236040.1 ACMSD ACSM1 ADARB2 AGMO AGXT AGXT2 AKR1C1 AKR1C3 AL109927.1 ALDH8A1 ALDOB ALG1L1P AMBP ANHX APCS APOC4
APOH APOOL ARG1 ARHGAP20 ARID3C ARID4A ATXN10 BAAT BEND4 BHMT BHMT2 BMI1 BPIFA2 BTBD9 BX842568.2 C4BPA C4orf46 C5orf47 C8G CBX3P1 CCDC117 CCDC140 CCL15 CCL16 CCNB2
CCND2P1 CEP76 CERT1 CES1P1 CFHR1 CFHR2 CFHR5 CH507-9B2.4 CIMAP1A CLEC2A CLEC4GP1 CMBL COX7B2 CPEB1 CPN2 CPSF4L CRAT CREB3L3 CSRP2 CTD-2200P10.1 CTD-3199J23.6 CYB5A CYP2C8 CYP2E1 CYP51A1P1
CYP7A1 CYP8B1 DAO DAZ4 DAZL DCAF12L1 DCAF4L1 DCAF4L2 DDX4 DDX43 DIO1 DMRT1 DMRTC2 DNASE2B DOLPP1 DPPA2 DPYS DUX4L9 EEF1A1P2 ENTHD1 EPHX2 ERAS ERC2 EYA1 F2
FAM162B FAM47C FBP1 FETUB FKBP6 FMO3 FRG2B GATM GBP7 GC GJB1 GLYAT GOLGA8IP GRAMD4P3 GSTA7P GSTZ1 HAO1 HAO2 HENMT1 HERC5 HJV HORMAD1 HORMAD2 HRG HSD17B6
HSF5 HSPA8P16 IL22RA2 INHA INHBC INPP5B ISCA2P1 KAAG1 KAT7 KCNJ2 KDM5D KIAA0408 KLF11 KNG1 KRT18P28 KRT8P13 LCMT2 LECT2 LIPJ LRRC53 LUZP4 LYPLA1 MAEL MAGEB1 MAGEB2
MAOB MARCHF6 MGAT4C MLLT3 MOGAT3 MPC2 MTHFS MTND2P29 MTO1 NAA11 NELFA NKX2-4 NKX6-1 NOXRED1 NPM1P19 NPM1P41 NUP210L OR4F13P ORM2 OTC OTOP3 PAGE2B PARP4P1 PCDH8 PDCL2
PDE7B PECR PGAM1P10 PHF13 PHYH PIWIL2 PKD1L3 PKMP3 PLA2G12B PLAAT5 PLEKHA3 POM121L1P PON1 PPID PRAMEF20 PROC PROZ PSMA6P2 PTPN12 QRFPR RAB12 RBBP8 RBM46 RBMY1A1 RBMY1J
RDH16 REEP6 RGN RIDA RNF17 RNF2 RNF215 RNF2P1 RP1-21O18.3 RP11-1036E20.7 RP11-1137G4.4 RP11-1217F2.22 RP11-159H10.1 RP11-192M23.1 RP11-203I2.2 RP11-216L13.17 RP11-252I14.2 RP11-35N6.6 RP11-382A20.3 RP11-382M14.1 RP11-403I13.9 RP11-404G16.2 RP11-423E7.1 RP11-456P18.2 RP11-555K12.1
RP11-718B12.1 RP3-477O4.5 RP4-608O15.3 RP5-928E24.4 RPL18AP2 RPL29P30 RTL9 RTP3 SACK1D SARDH SEC23IP SERPINA11 SERPINA4 SERPINA5 SERPINA6 SERPINA7 SERPINC1 SERTAD4BP SHMT1 SLC10A1 SLC17A3 SLC22A7 SLC22A9 SLC23A1 SLC25A31
SLC2A2 SLC38A3 SLCO1B1 SMC3 SMIM22 SORCS3 SORD SPATA45 SPRY3 SULT2A1 SYCE1 TAS1R1 TDRD10 TERB2 TEX12 TEX13C THPO TIAM2 TKTL1 TLE4 TM4SF5 TMEM176A TMTC4 TPTE TSG101
TSPY2 TSPY4 TSPYL6 TST TUBA3D UBE2F-SCLY UGT1A4 UGT1A9 UGT2B15 UGT2B4 UTP18 VCY VCY1B VN1R87P VN2R19P VNN1 VTN WDSUB1 XXBAC-BPG116M5.17 YY2 ZBTB20 ZNF610 ZNF676 ZSWIM2

Set: TFDP3 human tf ARCHS4 coexpression
